LAROPIPRANT
Homo sapiens, DGIdb

Targets (8):
- PTGDR2 (prostaglandin D2 receptor 2): TTD
- NR1H3 (nuclear receptor subfamily 1 group H member 3): PharmGKB
- PTGDR (prostaglandin D2 receptor): inhibitor; ChEMBL, PharmGKB, TTD, TdgClinicalTrial
- TBXA2R (thromboxane A2 receptor): inhibitor; GuideToPharmacology, TTD
- PTGFR (prostaglandin F receptor): TTD
- PTGER2 (prostaglandin E receptor 2): TTD
- HMGCR (3-hydroxy-3-methylglutaryl-CoA reductase): TTD
- PTGIR (prostaglandin I2 receptor): TTD
